response to ionizing radiation
Homo sapiens, miEAA, miRPathDB GO Biological process mature

microRNAs (36):
hsa-let-7c-5p, hsa-miR-124-3p, hsa-miR-126-3p, hsa-miR-128-3p, hsa-miR-130a-3p, hsa-miR-138-5p, hsa-miR-146a-5p, hsa-miR-148a-3p, hsa-miR-155-5p, hsa-miR-15a-5p, hsa-miR-181a-5p, hsa-miR-182-5p, hsa-miR-184, hsa-miR-200a-3p, hsa-miR-215-5p, hsa-miR-22-3p, hsa-miR-221-3p, hsa-miR-223-3p, hsa-miR-26a-5p, hsa-miR-27a-3p, hsa-miR-29a-3p, hsa-miR-29b-3p, hsa-miR-29c-5p, hsa-miR-34a-3p, hsa-miR-34a-5p,
hsa-miR-363-3p, hsa-miR-369-5p, hsa-miR-376c-3p, hsa-miR-451a, hsa-miR-490-5p, hsa-miR-663a, hsa-miR-668-3p, hsa-miR-708-5p, hsa-miR-92a-1-5p, hsa-miR-95-3p, hsa-miR-96-5p
